Organism: Mus musculus
Source: Rat Genome Database disease ontology annotations
Further genes annotated only to more specific terms: 2831
Evidence codes: IMP mutant phenotype; ISO sequence orthology

Genes annotated directly (12):
- Il13 (interleukin 13): treatment, ISO PMID:36152413
- Chuk (conserved helix-loop-helix ubiquitous kinase): treatment, ISO PMID:36152413
- Tacr2 (tachykinin receptor 2): ISO from CTD PMID:15774269
- Muc5ac (mucin 5, subtypes A and C, tracheobronchial/gastric): treatment, ISO PMID:36152413
- Gpx1 (glutathione peroxidase 1): treatment, ISO PMID:36152413
- Ccl28 (C-C motif chemokine ligand 28): IMP PMID:15681819
- Nos2 (nitric oxide synthase 2, inducible): ISO from CTD PMID:15774269 | treatment, ISO PMID:36152413
- Tnf (tumor necrosis factor): treatment, ISO PMID:36152413
- Col1a1 (collagen, type I, alpha 1): treatment, ISO PMID:36152413
- Sod1 (superoxide dismutase 1, soluble): treatment, ISO PMID:36152413
- Ptgs2 (prostaglandin-endoperoxide synthase 2): treatment, ISO PMID:36152413
- Tacr1 (tachykinin receptor 1): ISO from CTD PMID:15774269

Disease: bronchial disease
A lower respiratory tract disease that affects the airways leading into the lungs, which is caused due to inflammation of the bronchi and bronchioles, infection, or blockage.
Identifier: DOID:1176
Synonyms: bronchial diseases
Parent terms: is a lower respiratory tract disease
Child terms with annotated genes: bronchopneumonia (3); asthma (681); bronchitis (109); Bronchial Hyperreactivity (49); Bronchial Neoplasms (2288); Tracheobronchomalacia (25); Bronchial Fistula (1); Bronchogenic Cyst (1); Bronchial Spasm (1); bronchiectasis (58)
